chemical compound accumulation: decreased (1D-myo-inositol bis(diphosphate) tetrakisphosphate)
Saccharomyces cerevisiae S288C, Saccharomyces Genome Database phenotype annotations

Parent terms: is a chemical compound accumulation: decreased

Genes whose perturbation gives this phenotype (2):
- ARG82 (inositol polyphosphate multikinase): null, classical genetics PMID:12391334
- KCS1 (inositol polyphosphate kinase KCS1): null, classical genetics PMID:10827188; null, classical genetics PMID:11956213; null, classical genetics PMID:12391334
